Gene set: Proton Channel Activity (GO:0015252)
Species: Homo sapiens
Database: Enrichr library GO Molecular Function 2026
Set type: genes annotated to a Gene Ontology molecular function
Resource: http://www.geneontology.org/

Genes (12):
ATP5MC1, CYBB, HVCN1, MT-ATP6, NOX5, OTOP1, OTOP2, OTOP3, SLC4A11, SLC7A11, STING1, TMEM175
